# muscle cell development

Organism: Gallus gallus
Source: Gene Ontology annotations
Aspect: biological process
Evidence codes: IBA biological aspect of ancestor; IEA electronic annotation; TAS traceable author statement

The process whose specific outcome is the progression of a muscle cell over time, from its formation to the mature structure. Muscle cell development does not include the steps involved in committing an unspecified cell to the muscle cell fate.

Genes annotated directly (4):
- EXFABP (extracellular fatty acid-binding protein): involved in, TAS PMID:12891703
- KDM1A (lysine demethylase 1A): involved in, IEA
- MEF2A (myocyte enhancer factor 2A): involved in, IEA
- MEGF10 (multiple EGF like domains 10): involved in, IEA

Genes annotated directly: involved in, IBA (9):
ACTN2, ACTN4, DAG1, DMD, SCUBE2, SCUBE3, LOC101750972, ACTN1, SCUBE1

Further genes annotated to more specific terms (79):
- A0A8V0Y055
- A0A8V0YA44
- A0A8V0Z7X1
- A0A8V0ZHG0
- A0A8V0ZUU8
- ACTA1 (actin alpha 1, skeletal muscle)
- ALPK2 (alpha kinase 2)
- ALPK3 (alpha kinase 3)
- AMBRA1 (autophagy and beclin 1 regulator 1)
- ANKRD1 (ankyrin repeat domain 1)
- ASB2 (ankyrin repeat and SOCS box containing 2)
- BBS5 (Bardet-Biedl syndrome 5)
- BIN1 (bridging integrator 1)
- BMP10 (bone morphogenetic protein 10)
- BMPR1A (bone morphogenetic protein receptor type 1A)
- CAPN3 (calpain 3)
- CASQ2 (calsequestrin 2)
- CFLAR (CASP8 and FADD like apoptosis regulator)
- CNTNAP1 (contactin associated protein 1)
- CSRP1 (cysteine and glycine rich protein 1)
- CSRP3 (cysteine and glycine rich protein 3)
- DYSF (dysferlin)
- FHL2 (four and a half LIM domains 2)
- FHOD3 (formin homology 2 domain containing 3)
- FLII (FLII, actin remodeling protein)
- HES1 (hes family bHLH transcription factor 1)
- IGF1 (insulin like growth factor 1)
- IGFN1 (immunoglobulin-like and fibronectin type III domain containing 1)
- ISL1 (ISL LIM homeobox 1)
- KLHL40 (kelch like family member 40)
- KRT24 (keratin 24)
- KRT8 (keratin 8)
- LMOD1 (leiomodin 1)
- LMOD2 (leiomodin 2)
- LMOD3 (leiomodin 3)
- LOC107050773 (uncharacterized LOC107050773)
- MAML1 (mastermind like transcriptional coactivator 1)
- MYBPC2 (myosin binding protein C, fast type)
- MYBPC3 (myosin binding protein C3)
- MYBPHL (myosin binding protein H like)
- MYH11 (myosin, heavy chain 11, smooth muscle)
- MYL6 (myosin, light chain 6, alkali, smooth muscle and non-muscle)
- MYL9 (myosin, light chain 9, regulatory)
- MYLK (myosin light chain kinase)
- MYLK3 (myosin light chain kinase 3)
- MYOD1 (myogenic differentiation 1)
- MYOM1 (myomesin 1)
- MYOM2 (myomesin 2)
- MYOM3 (myomesin 3)
- MYORG (myogenesis regulating glycosidase)
- MYORGL (myogenesis regulating glycosidase like)
- MYOZ1 (myozenin 1)
- MYOZ2 (myozenin 2)
- MYPN (myopalladin)
- NEB (nebulin)
- NEBL (nebulette)
- NEURL2 (neuralized E3 ubiquitin protein ligase 2)
- NKX2-5 (NK2 homeobox 5)
- NOTCH1 (notch 1)
- NRAP (nebulin-related anchoring protein)
- OBSCN (obscurin, cytoskeletal calmodulin and titin-interacting RhoGEF)
- P29616
- PDGFRB (platelet derived growth factor receptor beta)
- PGM5 (phosphoglucomutase 5)
- PRICKLE1 (prickle planar cell polarity protein 1)
- PROX1 (prospero homeobox 1)
- SDC1 (syndecan 1)
- SELENON (selenoprotein N)
- SIX5 (SIX homeobox 5)
- TBX18 (T-box transcription factor 18)
- TBX3 (T-box transcription factor 3)
- TBX5 (T-box 5)
- TCAP (titin-cap)
- TMEM182 (transmembrane protein 182)
- TMOD1 (tropomodulin 1)
- TMOD2 (tropomodulin 2)
- TNNT2 (troponin T2, cardiac type)
- TNNT3 (troponin T3, fast skeletal type)
- WDR1 (WD repeat domain 1)

Identifier: GO:0055001
Synonyms: muscle fiber development; muscle fibre development; myofiber development; myofibre development
Parent terms: is a cell development; part of muscle cell differentiation
Child terms with annotated genes: T-tubule organization (3); striated muscle cell development (75); vascular associated smooth muscle cell development (3)
